Organism: Danio rerio
Source: Alliance of Genome Resources disease annotations
Evidence codes: IEA electronic annotation

Associated genes (1):
- trit1 (tRNA isopentenyltransferase 1): implicated via orthology, IEA based on MOD5 (Sce), TRIT1 (Hsa)

Disease: combined oxidative phosphorylation deficiency 35
A combined oxidative phosphorylation deficiency characterized by global developmental delay with intellectual disability, microcephaly, and early-onset seizures that has material basis in homozygous or compound heterozygous mutation in the TRIT1 gene on chromosome 1p34.2.
Identifier: DOID:0111464
Synonyms: COXPD35; TRIT1 DEFICIENCY; TRIT1-RELATED CONDITION
Parent terms: is a autosomal recessive disease; is a combined oxidative phosphorylation deficiency
